Transcription factor: Tfe3 (transcription factor E3)
Species: Mus musculus
Database: TFLink, small-scale evidence

Targets (2):
- Txnip (thioredoxin interacting protein): chromatin immunoprecipitation assay, inferred by curator [GTRD, TRRUST]; PMID 27924024, 29087512, 24037087
- Ppargc1a (peroxisome proliferative activated receptor, gamma, coactivator 1 alpha): chromatin immunoprecipitation assay, inferred by curator [GTRD, TRRUST]; PMID 25736533, 29087512, 27924024
